Transcription factor: GTF2B (general transcription factor IIB)
Species: Homo sapiens
Database: DoRothEA, low-confidence levels D and E
Confidence scale: A (highest, curated) to E (lowest, predicted from motifs or co-expression)

Confidence D, positive mode of regulation (497):
ST8SIA4, MGLL, PACS1, MARCHF1, AGTPBP1, MAPK10, STK38L, COL19A1, THADA, CCDC141, CSMD1, BAZ2B, CPNE4, NFAT5, EEF2K, P3H2, PCNX1, SYNE1, ZMAT3, RAPGEF5, FNDC3B, AKAP6, GAS7, SLC35D4, ELP4,
ZNF407, MIR3681HG, PATJ, RALGAPA2, VPS13C, ASB3, RIC1, RIMS1, PCBP1, CDH18, NCALD, DLGAP1, DNAH14, LINC01122, METTL8, LMNA, LINC, AUTS2, GRM7, ANK2, BNC2, VPS13B, RABGAP1L, TNRC6B, PTPN4,
TBL1XR1, DUSP22, KIAA1217, CLIP1, UVRAG, LRP1B, CBLB, RELN, GMDS, MBNL1, SORCS1, SPAG9, AL163953.3, PIP4K2A, SCAPER, DOCK7, ELOVL6, VGLL4, AHCYL2, GRAMD1B, C12orf42, OXCT1, FER, ULK4, GLIS3,
SIL1, PHTF2, PRKCH, FOXP1, RERE, NKAIN2, ARID5B, KCNMB2, CHD9, CDK14, CREB5, CRTC3, TEX41, DST, APBB1IP, PCCA, RUNX1, ERBB4, TRIO, PHKB, NRG1, SKAP2, MIDEAS, CACNA2D1, TRIM2,
ANKRD28, DYM, EGFEM1P, RTTN, PRPF31, MAP2, FUT8, NME7, CSMD3, TAOK3, AFF1, LINC02145, ATM, HIBCH, PLA2G4A, ARID1B, DENND1B, SYNE2, INPP5A, ARHGAP15, DOCK10, CAMK2D, NEK7, CNTN5, FRYL,
SRBD1, CCDC91, HDAC9, NEK6, CACNB4, DLG2, DIP2B, EFNA5, DNMBP, TPRG1, TMEM131L, NEK1, FHIT, PLEKHA2, DNAH11, COMMD1, STIM1, GHR, CCSER1, LPP, SEPTIN9, OSBPL3, CDC42SE2, MELK, OXR1,
EGLN3, MACF1, BCAT1, UST, FOXP2, ARID1A, CDK6, PRKD1, ATP8A1, PHACTR2, KDM2A, ERC1, ANO10, CALD1, STAT3, LYST, SPIDR, BDKRB1, ADGRL2, OLA1, AGFG1, ADAMTS6, BBS9, CELF1, BCKDHB,
NCOA6, TMEM131, FAF1, GRID2, PDS5B, SOD2, ZBTB38, ZMYND11, LIMS1, PPP3CA, TRAK1, SPTBN1, KAT6B, RALGAPA1, CAMK4, PDHX, LINC01088, RBM47, DMD, FGGY, FRMD4B, RREB1, GBE1, PDE7A, PLCG2,
DSE, HIVEP1, RAPGEF2, TLK1, COL25A1, CUL3, SPATS2L, HIVEP3, CTSC, ZBTB20, AOPEP, PHF21A, UGGT2, RAPGEF1, VPS13D, ARHGAP24, GALNTL6, OSBPL9, ADAMTSL1, NFATC2, RBPJ, ABCC4, UBE2E1, CNTN4, OFCC1,
PTP4A2, ANKRD44, ANXA4, MIR99AHG, FOXK1, EXOC6, FSTL5, UBE2H, CPS1, ASAP1, ATRNL1, RBMS3, EIF4G3, THSD7B, CFAP54, CEP128, STRBP, SCAI, DMXL2, TDRD3, PLCL1, DIAPH3, ZNF385B, BIRC6, ZNF365,
SEC31A, ARAP2, CEP85L, GPC5, ITGAV, ANKRD17, CDC42BPA, QTMAN, MAGI2, SOX6, CACNA1A, MYO9A, MAP4K3, KDM4C, PAM, BCOR, ADGRV1, SH3KBP1, MRTFA, DIS3L2, RNF38, RFX3, NRXN1, CLASP2, LINC01619,
ANK3, RANBP17, ARHGEF3, MAST2, DPP10, ELMO1, CAST, MEF2C, FNBP1, ALCAM, BANK1, ZCCHC7, ZNF280D, VAV3, SNX25, ZMIZ1, NABP1, CUX1, CDKAL1, ETV6, SUSD1, CLASP1, MTHFD2L, ZNF385D, GPD2,
HERC1, VRK2, PEAK1, EYS, MACROD2, NAV3, PDLIM5, HIVEP2, TBC1D5, NLRC5, VPS13A, PPFIA2, CAMKMT, EXOC4, CTNNA3, NUMB, CYRIB, ANTXR2, PRKCE, EHMT1, ARHGAP26, ALDH1A2, WDR7, ENTPD1, ATOSA,
PTK2, AHI1, SIPA1L1, OTOGL, AKAP13, MIR100HG, EFHC1, EBF1, AC074391.1, RAPGEF6, KDM2B, MUSK, SBF2, ZPLD1, ARHGAP10, DLG1, SORL1, SPAG16, SOX5, HECW2, INPP5D, MAPKAP1, PDE4D, WDPCP, DTNA,
MCTP2, TBC1D1, RAD51B, PDE1A, ITPR2, GPHN, CTNNA1, ANKS1B, MTHFD1L, MCTP1, ZNF143, LIMA1, CEP112, DCDC1, LINC00511, BICRAL, PDE4B, DENND3, FOCAD, EPHA6, BBX, SLC12A8, USP6NL, NRG3, LRBA,
DENND1A, NIPBL, KIF21A, SMYD3, TRPS1, DNAH7, PTPN12, HMGB1, PLCB1, PARD3B, NBAS, ROBO2, PIEZO2, DDX10, PHLPP1, LSAMP, MYCBP2, TXNRD1, FAM13A, TFEC, SEMA3A, TMC1, GRAMD2B, TNFAIP8, ST6GAL1,
TBC1D4, SSBP2, CCDC171, IPO11, TMEM117, VMP1, TRAPPC9, LARGE1, CAPRIN1, CASC15, NPAS3, CBFA2T2, DGKH, PIK3AP1, SERTAD2, ST7, TCF4, GSE1, GRIK2, SYT1, RGS6, STAG1, PTPRD, GRIP1, ZNF217,
CNTN1, RTN4, TIAM2, GALNT13, IGF2BP3, ROBO1, IPCEF1, NUP205, SMAD3, PRKG1, PVT1, TBXAS1, HECTD1, BCAS3, SPPL3, ARHGAP42, USP34, UBR3, TBCA, INPP4B, LINC01505, PRKCB, ZFAT, DOCK4, MARK3,
RIMS2, NF1, INSR, STK10, NEDD4L, CCDC7, NCOA1, GNB1, CCDC88C, LHFPL2, KIAA0825, CTNND2, UBR5, STK3, SPIRE1, SGMS1, DUSP10, SLC44A1, SLC38A1, DTNB, TMEM232, MAP3K5, TCF12, UTRN, TEC,
VCL, TTC7A, IMMP2L, ARB2A, ERCC1, AP3B1, CYTH1, HMCN1, ZEB1, HBS1L, CNBD1, PTPRM, JMJD1C, PLD1, MBD5, STARD13, WNK1, DLEU1, PBX3, FCHSD2, CPNE8, AC006076.1
